# KNTC1

Organism: Homo sapiens
Source: Enrichr library Enrichr Submissions TF-Gene Coocurrence
Set type: genes that most often occur with a transcription factor in gene lists submitted by users
Resource: http://amp.pharm.mssm.edu/Enrichr

Genes (299):
ANLN, ARHGAP11A, ARHGAP19, ASF1B, ASNS, ASPM, ATAD2, ATAD5, AURKA, AURKB, BARD1, BHLHE40, BIRC5, BLM, BORA, BRCA1, BRCA2, BRIP1, BUB1, BUB1B, CCDC34, CCNA2, CCNB1, CCNB2, CCND1,
CCNE1, CCNE2, CCNF, CDC20, CDC25A, CDC25B, CDC25C, CDC45, CDC6, CDC7, CDCA2, CDCA3, CDCA4, CDCA5, CDCA7, CDCA7L, CDCA8, CDK1, CDK2, CDKN3, CDT1, CELSR1, CENPA, CENPE, CENPF,
CENPH, CENPI, CENPK, CENPL, CENPM, CENPN, CENPQ, CENPU, CENPW, CEP55, CHAF1A, CHAF1B, CHEK1, CHEK2, CHTF18, CIP2A, CIT, CKAP2, CKAP2L, CKS1B, CKS2, CLSPN, CPAP, CSE1L, CTPS1,
DBF4, DDIAS, DDR2, DEK, DEPDC1, DEPDC1B, DHFR, DIAPH3, DLGAP5, DNA2, DNAJC9, DNMT1, DSCC1, DSN1, DTL, DTYMK, DUT, E2F1, E2F2, E2F7, E2F8, ECT2, EGR1, EME1, ERCC6L,
ESCO2, ESPL1, EXO1, EZH2, FAM111A, FANCA, FANCB, FANCD2, FANCI, FBXO5, FEN1, FIGNL1, FIRRM, FOXM1, GAS2L3, GEN1, GINS1, GINS2, GINS3, GINS4, GMNN, GPSM2, GTSE1, H2AX, H2AZ1,
HASPIN, HAT1, HELLS, HJURP, HMGB2, HMGB3, HMMR, HOOK2, INCENP, IQGAP3, KIF11, KIF14, KIF15, KIF18A, KIF18B, KIF20A, KIF20B, KIF22, KIF23, KIF2C, KIF4A, KIFC1, KNL1, KNSTRN, KPNA2,
LBR, LMNB1, LMNB2, LRIG1, LRR1, MAD2L1, MASTL, MCM10, MCM2, MCM3, MCM4, MCM5, MCM6, MCM7, MCM8, MELK, MIS18A, MIS18BP1, MKI67, MMS22L, MND1, MNS1, MSH2, MSH6, MTFR2,
MTHFD1, MTHFD2, MYBL1, MYBL2, NASP, NCAPD2, NCAPD3, NCAPG, NCAPG2, NCAPH, NCOA3, NDC1, NDC80, NEIL3, NEK2, NEMP1, NSD2, NUF2, NUP107, NUSAP1, ODC1, OIP5, ORC1, ORC6, PAICS,
PARP1, PARPBP, PASK, PBK, PCLAF, PCNA, PHF19, PHGDH, PIF1, PIMREG, PKMYT1, PLK1, PLK4, POC1A, POLA1, POLA2, POLD1, POLE, POLE2, POLQ, POLR1B, PRC1, PRIM1, PRIM2, PRR11,
PSAT1, PSMC3IP, PSRC1, PTTG1, RACGAP1, RAD51, RAD51AP1, RAD54B, RAD54L, RANBP1, RBL1, RCC1, RECQL4, RFC2, RFC3, RFC4, RFC5, RMI2, RNASEH2A, RRM1, RRM2, SACK1D, SAPCD2, SGO1, SGO2,
SHCBP1, SKA1, SKA3, SKP2, SLC7A5, SMC2, SMC4, SOAT2, SPAG5, SPC24, SPC25, SPDL1, STIL, STMN1, TACC3, TCF19, TFRC, TICRR, TIMELESS, TIPIN, TK1, TMEM97, TMPO, TOP2A, TOPBP1,
TPX2, TRAIP, TRIM59, TRIP13, TROAP, TTF2, TTK, TUBA1B, TUBB, TYMS, UBE2C, UBE2T, UHRF1, UNG, USP1, VRK1, WDHD1, WDR62, WDR76, WEE1, XRCC2, ZGRF1, ZWILCH, ZWINT
